# gingival fibromatosis 1

Organism: Mus musculus
Source: Alliance of Genome Resources disease annotations
Evidence codes: IEA electronic annotation

A gingival fibromatosis that has material basis in heterozygous mutation in the SOS1 gene on chromosome 2p22.

Associated genes (1):
- Sos1 (SOS Ras/Rac guanine nucleotide exchange factor 1): implicated via orthology, IEA based on SOS1 (Hsa)

Identifier: DOID:0070771
Synonyms: GGF1; GINGF; GINGF1; gingival fibromatosis, type 1; hereditary gingival fibromatosis 1; HGF
Parent terms: is a autosomal dominant disease; is a gingival fibromatosis
